Disease: neonatal anemia
Species: Rattus norvegicus
Database: Rat Genome Database disease ontology annotations
Description: An anemia that is characterized by a lower red blood cell count than normal in neonates.
Identifier: DOID:11244
Synonyms: anemia neonatorum; neonatal anaemia; neonatal anemias
Parent terms: is a anemia; is a Infant, Newborn, Diseases
Child terms with annotated genes: twin-to-twin transfusion syndrome (2)
Evidence codes: ISO sequence orthology

Genes annotated directly (1):
- Sptb (spectrin, beta, erythrocytic): ISO from CTD PMID:9005995

Further genes annotated to more specific terms (2):
Alb Zfp292
